Colon_Daemen09_64genes
Homo sapiens, GeneSigDB

SuppTable 5 STAGE: 42 genes and 22 CNVs selected by MG 1 M=microarray data; G=genomic data; 2 number of occurrences of the gene/CNV in the 50 LOO iterations; 3 up/down-regulation in advanced stage w.r.t. early stage

Tissue: Colon
Study organism: Human
Platform: affy_U133Plus2
Source paper: PMID 19356222, SuppTable51

Genes (60):
RNASEL, CRYGC, SECTM1, AHSG, BHMT, GPD1L, TREML3P, MED20, SEMA4G, CXCL14, ANPEP, BCL3, TSEN34, TRO, PEBP4, SLC26A3, SELENOW, CDO1, XKR4, MXRA5, DRC5, GPRASP1, OS9, MAGEA4, EBNA1BP2,
NGB, ABHD3, ZNF7, DNASE2B, AGR3, RHCG, HDAC9, MCCC1, F5, POU4F1, MUC13, PSTPIP1, DOC2A, RNF34, SGF29, SLAMF8, DCUN1D5, TFF3, MAGEA8, IL31RA, TM4SF5, ALX3, VIL1, WDR72, PHYHIPL,
TRAPPC6B, DUSP19, SVOPL, MYRF, SMYD5, SLC10A7, ESPNL, NSMF, ARFGEF3, NCALD
